GO term: dipeptidyl-peptidase activity
Species: Xenopus tropicalis
Database: Gene Ontology annotations
Description: Catalysis of the hydrolysis of N-terminal dipeptides from a polypeptide chain.
Identifier: GO:0008239
Parent terms: is a exopeptidase activity
Aspect: molecular function
Evidence codes: IBA biological aspect of ancestor; IEA electronic annotation

Genes annotated directly (2):
- fap (fibroblast activation protein alpha): enables, IBA
- ctsc (cathepsin C): enables, IEA

Genes annotated directly: enables, IEA; IBA (4):
dpp3 dpp4 dpp8 dpp9
